# X-linked nonsyndromic deafness

Organism: Rattus norvegicus
Source: Alliance of Genome Resources disease annotations
Evidence codes: IEA electronic annotation

A nonsyndromic deafness characterized by an X-linked inheritance mode.

Associated genes (2):
- Prpsap1 (phosphoribosyl pyrophosphate synthetase-associated protein 1): implicated via orthology, IEA based on PRS1 (Sce)
- Prpsap2 (phosphoribosyl pyrophosphate synthetase-associated protein 2): implicated via orthology, IEA based on PRS1 (Sce)

Further genes annotated to more specific terms (8):
- Aifm1 (apoptosis inducing factor, mitochondria associated 1)
- Col4a6 (collagen type IV alpha 6 chain)
- Gprasp2 (G protein-coupled receptor associated sorting protein 2)
- Pou3f4 (POU class 3 homeobox 4)
- Prps1 (phosphoribosyl pyrophosphate synthetase 1)
- Prps1l1 (phosphoribosyl pyrophosphate synthetase 1-like 1)
- Prps1l3 (phosphoribosyl pyrophosphate synthetase 1-like 3)
- Smpx (small muscle protein, X-linked)

Identifier: DOID:0050566
Synonyms: X-linked deafness
Parent terms: is a nonsyndromic deafness; is a X-linked monogenic disease; is a sensorineural hearing loss
Child terms with annotated genes: X-linked deafness 4 (1); X-linked deafness 2 (1); X-linked deafness 7 (1); X-linked deafness 1 (3); X-linked deafness 6 (1); X-linked deafness 5 (1)
